# beta-Flupenthixol

Organism: Homo sapiens
Source: DSigDB
Evidence: PubChem bioassay activity

Targets (3):
- CYP1A2 (cytochrome P450 family 1 subfamily A member 2)
- CYP3A4 (cytochrome P450 family 3 subfamily A member 4): Potency 12.5893 uM
- TP53 (tumor protein p53): Potency 15.8489 uM
